Organism: Homo sapiens
Source: ChEA3 tissue library, retina
Content: genes co-expressed with the factor in samples of this tissue

Co-expressed genes (300):
KIF18B, UHRF1, GTSE1, HASPIN, PRR11, CDC6, CENPI, HROB, ERCC6L, CDC45, SPC24, SHCBP1, NCAPG2, AURKB, GINS1, KIF23, TACC3, TPX2, RFWD3, BRCA1, CCNF, MYO19, LMNB2, KPNB1, PIMREG,
FANCA, FOXM1, CIT, SACK1D, CHAF1A, IQGAP3, MELK, MCM5, ASF1B, RRM2, KPNA2, PCNT, EIF5A, INCENP, FANCI, ZWINT, UBE2C, KIF4A, HJURP, BUB1B, RACGAP1, TICRR, RAD54L, NCAPD2, NCAPH,
CDCA8, CPNE7, CKAP2L, NDE1, PRC1, WDR4, APOBEC3B, RANBP1, MICB, PLCB3, CHAF1B, CENPA, PIF1, NCAPD3, CDT1, PFN1, ARHGAP11A, BRIP1, PLK1, GINS4, TYMS, ARF6, NDC80, POLE, POLD1,
KIF11, KIF14, PFAS, TCF19, BUB1, UBASH3B, C21orf58, ECT2, KIFC1, ANKLE2, TROAP, CENPN, RANGAP1, FMNL3, ANLN, MKI67, ORC6, SPAG5, LIG1, POLA2, HAUS5, MTHFD1, CLSPN, MEAK7, GCN1,
DLGAP5, RECQL4, DBF4B, OAS3, RTEL1, NUP50, TRIM14, TK1, ADCY3, TONSL, MT2A, PSMC3IP, FANCB, NUSAP1, TRIP13, CMTM1, KIF2C, IRX3, CENPO, RAD51, BMAL2, TSR1, TMEM44, DIAPH3, NAP1L4P1,
PKMYT1, CDCA4, CDC27, CDCA2, MYBL2, ATP5MC1P4, ESPL1, ATAD2, PGAM1P7, CTB-75G16.1, SAPCD2, TAP2, GART, SKA1, CBFB, ITPR3, HDGF, CDK2, GJC1, P2RX5, SAE1, DONSON, EIF4A1, FANCD2, SUV39H1,
GPR39, RAB3B, ETV4, DOP1B, MCM8, ABC13-47488600E17.1, ACTB, PPIA, BATF3, WDR55, CEP55, SLC9A5, CCNE1, SSRP1, PCLAF, CAP1, GSPT1, KIF20A, WDR76, KNL1, QTGAL, VDR, STIL, RBL1, VASP,
VSIG10, CKLF, MTFR2, TCF3, ARHGAP29, RFC2, E2F1, COLGALT1, SEH1L, TFDP1, PHF19, PLEKHN1, FTSJ1, DDX39A, ACTR3, AP1M2, CDKN2C, DTL, CDCA5, FHOD1, KIF20B, EME1, CSTF2, POLQ, DLG5,
KRT8P47, TRMU, KLF6, PA2G4, CLIC1, E2F7, C10orf55, PPRC1, DSN1, AURKA, TGM2, RNASEH2A, ADK, HMGA1, URB1, RHEBL1, HNRNPAB, LRRC59, RP11-253M7.3, TUBG1, EVI2A, C12orf75, ITPKA, TBXA2R, CTD-2116N17.1,
CENPW, DTYMK, CENPE, CDK10, CTB-60B18.10, KCNN4, CCNB1, HERC4, CFL1, CCDC137, NRGN, ADAT1, CKLF-CMTM1, SERPINB8, SMURF2, MICAL2, CSE1L, POC1A, MGLL, SENP3-EIF4A1, SF3B3, TPM4, FXYD5, TEP1, ALYREF,
NIBAN2, CDC20, FKBP1A, PLAUR, RUMY2, EXO1, HAUS8, PRIM2, DHX38, ITGA3, TIMELESS, SMAGP, ACLY, ORC1, ARHGAP27, FBXW4P1, SLC25A37, C18orf54, PHLDA2, CAPN15, CTC-281F24.5, ARPC3P1, KIF22, SDC1, RCC1,
POP1, POLG, TMOD3, OIP5, STEAP3, TM4SF1, HNRNPL, NUP188, CHEK1, ADISSP, MAP3K3, PPFIBP1, PDF, CDK1, ACTR2, CIP2A, WNT10B, RECQL, IL37, NUTF2, RASA3, CCT5, CDC25B, NCAPG, UGCG

Transcription factor: DNMT1 (DNA methyltransferase 1)
